# cellular developmental process

Organism: Sus scrofa
Source: Gene Ontology annotations
Aspect: biological process
Further genes annotated only to more specific terms: 1729
Evidence codes: IEA electronic annotation

A biological process whose specific outcome is the progression of a cell over time from an initial condition to a later condition.

Genes annotated directly (1):
- PRDM1 (PR/SET domain 1): involved in, IEA

Identifier: GO:0048869
Parent terms: is a cellular process; is a developmental process
Child terms with annotated genes: cell fate specification (34); cell fate determination (6); programmed cell death involved in cell development (1); cell differentiation (1728); cell dedifferentiation (4); cell fate commitment (97); cell development (1033); cell maturation (70)
